# organelle membrane (GO:0031090)

Organism: Homo sapiens
Source: miEAA, GO Annotations indirect mature

microRNAs (329):
hsa-miR-4677-5p, hsa-miR-4756-5p, hsa-miR-6817-3p, hsa-miR-620, hsa-miR-6760-5p, hsa-miR-7158-3p, hsa-miR-218-5p, hsa-miR-6499-3p, hsa-miR-488-5p, hsa-miR-4736, hsa-miR-4286, hsa-miR-373-5p, hsa-miR-1281, hsa-miR-4708-5p, hsa-miR-340-5p, hsa-miR-4801, hsa-miR-93-5p, hsa-miR-1307-3p, hsa-miR-4314, hsa-miR-140-3p, hsa-miR-574-5p, hsa-miR-1298-5p, hsa-miR-4763-3p, hsa-miR-4781-3p, hsa-miR-6127,
hsa-miR-4646-5p, hsa-miR-6133, hsa-miR-3926, hsa-miR-329-3p, hsa-miR-520a-5p, hsa-miR-6812-3p, hsa-miR-19b-3p, hsa-miR-7160-3p, hsa-miR-6788-5p, hsa-miR-4739, hsa-miR-4778-3p, hsa-miR-7156-5p, hsa-miR-3175, hsa-miR-6867-5p, hsa-miR-130b-5p, hsa-miR-6514-5p, hsa-miR-5003-5p, hsa-miR-331-3p, hsa-miR-4761-5p, hsa-miR-4305, hsa-miR-212-5p, hsa-miR-6845-3p, hsa-miR-3192-5p, hsa-miR-6889-5p, hsa-miR-1270,
hsa-miR-4715-3p, hsa-miR-92a-3p, hsa-miR-1-3p, hsa-miR-223-5p, hsa-miR-1911-3p, hsa-miR-454-3p, hsa-miR-193b-3p, hsa-miR-377-3p, hsa-miR-134-3p, hsa-miR-4537, hsa-miR-6840-3p, hsa-miR-3155a, hsa-miR-101-3p, hsa-miR-650, hsa-miR-15a-5p, hsa-miR-2117, hsa-miR-4495, hsa-miR-195-5p, hsa-let-7a-5p, hsa-miR-5581-3p, hsa-miR-4784, hsa-miR-3691-3p, hsa-miR-3135b, hsa-miR-301b-3p, hsa-miR-6838-5p,
hsa-miR-197-3p, hsa-miR-8485, hsa-miR-100-5p, hsa-miR-93-3p, hsa-miR-144-5p, hsa-miR-3126-3p, hsa-miR-5685, hsa-miR-4302, hsa-miR-6506-5p, hsa-miR-664a-5p, hsa-miR-155-3p, hsa-miR-4680-5p, hsa-miR-149-3p, hsa-miR-25-5p, hsa-miR-4775, hsa-miR-362-3p, hsa-miR-6833-3p, hsa-miR-615-3p, hsa-miR-3666, hsa-miR-30a-5p, hsa-miR-23b-3p, hsa-miR-513a-5p, hsa-miR-4755-3p, hsa-miR-32-5p, hsa-miR-6739-3p,
hsa-miR-646, hsa-miR-548c-3p, hsa-miR-3127-5p, hsa-miR-4270, hsa-miR-5582-5p, hsa-miR-455-3p, hsa-miR-374b-3p, hsa-miR-95-5p, hsa-miR-4705, hsa-miR-526b-5p, hsa-miR-497-5p, hsa-miR-6795-3p, hsa-miR-3925-5p, hsa-miR-873-3p, hsa-miR-10a-3p, hsa-miR-6873-3p, hsa-miR-4273, hsa-miR-1227-3p, hsa-miR-6511a-5p, hsa-miR-6878-5p, hsa-miR-938, hsa-miR-519d-3p, hsa-miR-4524a-5p, hsa-miR-26b-5p, hsa-miR-766-5p,
hsa-miR-942-5p, hsa-miR-34b-5p, hsa-miR-548av-3p, hsa-miR-4499, hsa-miR-6777-5p, hsa-miR-4695-5p, hsa-miR-744-5p, hsa-miR-18a-5p, hsa-miR-320b, hsa-miR-204-3p, hsa-miR-4512, hsa-miR-670-3p, hsa-miR-6129, hsa-miR-372-5p, hsa-miR-548s, hsa-miR-659-3p, hsa-miR-5683, hsa-miR-4638-5p, hsa-miR-4794, hsa-miR-519a-3p, hsa-miR-7150, hsa-miR-3658, hsa-miR-6797-5p, hsa-miR-4430, hsa-miR-525-5p,
hsa-miR-514a-3p, hsa-miR-648, hsa-miR-181a-5p, hsa-miR-1260b, hsa-miR-3652, hsa-miR-202-5p, hsa-miR-4524b-3p, hsa-miR-494-3p, hsa-miR-99a-5p, hsa-miR-6785-5p, hsa-miR-3160-5p, hsa-miR-514b-5p, hsa-miR-488-3p, hsa-miR-4701-5p, hsa-miR-27a-3p, hsa-miR-542-5p, hsa-miR-384, hsa-miR-15b-5p, hsa-miR-6873-5p, hsa-miR-375-3p, hsa-miR-421, hsa-miR-423-5p, hsa-miR-30d-5p, hsa-miR-6832-5p, hsa-miR-5002-5p,
hsa-miR-4635, hsa-miR-3124-3p, hsa-miR-6857-3p, hsa-miR-4534, hsa-miR-1238-3p, hsa-let-7b-5p, hsa-miR-424-5p, hsa-miR-17-5p, hsa-miR-335-5p, hsa-miR-6826-5p, hsa-miR-1228-5p, hsa-miR-619-5p, hsa-miR-1910-3p, hsa-miR-4789-3p, hsa-miR-324-3p, hsa-miR-6836-5p, hsa-miR-4531, hsa-miR-106a-3p, hsa-miR-143-3p, hsa-miR-10a-5p, hsa-miR-3650, hsa-miR-5088-5p, hsa-miR-1207-5p, hsa-miR-7110-3p, hsa-miR-2909,
hsa-miR-2113, hsa-miR-6826-3p, hsa-miR-4653-3p, hsa-miR-519c-3p, hsa-miR-4690-3p, hsa-miR-4510, hsa-miR-122-5p, hsa-miR-196a-5p, hsa-miR-940, hsa-miR-431-5p, hsa-miR-3155b, hsa-miR-3685, hsa-miR-192-5p, hsa-miR-877-3p, hsa-miR-484, hsa-miR-8085, hsa-miR-1321, hsa-miR-4728-5p, hsa-miR-5010-3p, hsa-miR-1249-5p, hsa-miR-301a-3p, hsa-miR-4683, hsa-miR-371a-5p, hsa-miR-16-5p, hsa-miR-5195-3p,
hsa-miR-519b-3p, hsa-miR-130a-3p, hsa-miR-5195-5p, hsa-miR-7106-5p, hsa-miR-3180-5p, hsa-miR-7850-5p, hsa-miR-6809-3p, hsa-miR-1228-3p, hsa-miR-3918, hsa-miR-186-5p, hsa-miR-25-3p, hsa-miR-652-3p, hsa-miR-590-3p, hsa-miR-6823-5p, hsa-miR-6875-3p, hsa-miR-4441, hsa-miR-6883-5p, hsa-miR-6130, hsa-miR-4716-5p, hsa-miR-1288-5p, hsa-miR-877-5p, hsa-miR-371b-5p, hsa-miR-4689, hsa-miR-4773, hsa-miR-129-5p,
hsa-miR-3187-3p, hsa-miR-5695, hsa-miR-130b-3p, hsa-miR-8082, hsa-miR-7851-3p, hsa-miR-203b-3p, hsa-miR-5009-3p, hsa-miR-1250-5p, hsa-miR-145-5p, hsa-miR-27b-3p, hsa-miR-6858-5p, hsa-miR-513c-5p, hsa-miR-6516-5p, hsa-miR-4295, hsa-miR-381-3p, hsa-miR-6886-3p, hsa-miR-3612, hsa-miR-4768-5p, hsa-miR-22-5p, hsa-miR-4710, hsa-miR-6731-5p, hsa-miR-5692a, hsa-miR-7114-5p, hsa-miR-504-3p, hsa-miR-4753-3p,
hsa-miR-6808-5p, hsa-miR-342-3p, hsa-miR-30c-1-3p, hsa-miR-1343-3p, hsa-miR-588, hsa-miR-4524b-5p, hsa-miR-616-5p, hsa-miR-30c-2-3p, hsa-miR-4712-3p, hsa-miR-4735-5p, hsa-miR-6754-5p, hsa-miR-6893-5p, hsa-miR-128-3p, hsa-miR-26a-5p, hsa-miR-106b-5p, hsa-miR-4731-3p, hsa-miR-127-5p, hsa-miR-204-5p, hsa-miR-6730-5p, hsa-miR-411-5p, hsa-miR-6132, hsa-miR-665, hsa-miR-3150b-3p, hsa-miR-5694, hsa-miR-6727-5p,
hsa-miR-4779, hsa-miR-503-5p, hsa-miR-5186, hsa-miR-5571-5p, hsa-miR-4435, hsa-miR-2682-5p, hsa-miR-3529-3p, hsa-miR-548g-3p, hsa-miR-4770, hsa-miR-3681-3p, hsa-miR-4746-3p, hsa-miR-20b-5p, hsa-miR-296-3p, hsa-miR-216a-3p, hsa-miR-20a-5p, hsa-miR-4714-3p, hsa-miR-6753-5p, hsa-miR-215-5p, hsa-miR-337-3p, hsa-miR-576-3p, hsa-miR-589-5p, hsa-miR-6783-3p, hsa-miR-4524a-3p, hsa-miR-181a-2-3p, hsa-miR-449c-5p,
hsa-miR-6088, hsa-miR-9-5p, hsa-miR-6507-5p, hsa-miR-320a-3p
